Golgi-associated vesicle (GO:0005798)
Mus musculus, miEAA, GO Annotations indirect mature

microRNAs (54):
mmu-miR-101a-3p, mmu-miR-101b-3p, mmu-miR-106a-5p, mmu-miR-129-5p, mmu-miR-135a-5p, mmu-miR-136-5p, mmu-miR-141-3p, mmu-miR-144-3p, mmu-miR-15a-5p, mmu-miR-16-5p, mmu-miR-17-5p, mmu-miR-199a-5p, mmu-miR-1b-5p, mmu-miR-200a-3p, mmu-miR-200b-3p, mmu-miR-205-5p, mmu-miR-20a-5p, mmu-miR-218-5p, mmu-miR-24-3p, mmu-miR-297a-5p, mmu-miR-297b-3p, mmu-miR-301b-3p, mmu-miR-324-3p, mmu-miR-329-3p, mmu-miR-335-3p,
mmu-miR-340-5p, mmu-miR-342-3p, mmu-miR-362-3p, mmu-miR-362-5p, mmu-miR-377-3p, mmu-miR-381-3p, mmu-miR-466a-3p, mmu-miR-466b-3p, mmu-miR-466c-3p, mmu-miR-466d-3p, mmu-miR-466d-5p, mmu-miR-466e-3p, mmu-miR-466f-3p, mmu-miR-466h-3p, mmu-miR-466i-3p, mmu-miR-466i-5p, mmu-miR-466k, mmu-miR-466l-5p, mmu-miR-466m-3p, mmu-miR-466o-3p, mmu-miR-466p-3p, mmu-miR-467g, mmu-miR-5119, mmu-miR-539-3p, mmu-miR-541-5p,
mmu-miR-669f-3p, mmu-miR-758-3p, mmu-miR-7b-5p, mmu-miR-9-5p
